Hypertriglyceridemia, Transient Infantile
Rattus norvegicus, Rat Genome Database disease ontology annotations

Identifier: DOID:9001603
Synonyms: GPD1-RELATED CONDITION; HTGTI; TRANSIENT INFANTILE HYPERTRIGLYCERIDEMIA AND HEPATOSTEATOSIS
Parent terms: is a lipid metabolism disorder; is a Hypertriglyceridemia
Evidence codes: ISO sequence orthology

Genes annotated directly (1):
- Gpd1 (glycerol-3-phosphate dehydrogenase 1): ISO from OMIM; ISO from ClinVar PMID:22226083
